microRNA set: negative regulation of neutrophil differentiation (GO:0045659)
Species: Mus musculus
Database: miEAA, GO Annotations indirect mature

microRNAs (6):
- mmu-miR-155-5p
- mmu-miR-210-3p
- mmu-miR-3074-5p
- mmu-miR-466f-3p
- mmu-miR-691
- mmu-miR-875-3p
